# steroid 21-monooxygenase activity

Organism: Sus scrofa
Source: Gene Ontology annotations
Aspect: molecular function
Evidence codes: IBA biological aspect of ancestor; IEA electronic annotation

Catalysis of the reaction: A C(21) steroid + [reduced NADPH--hemoprotein reductase] + O2 = a 21-hydroxy-C(21)-steroid + [oxidized NADPH--hemoprotein reductase] + H2O.

Genes annotated directly (1):
- CYP21A1 (cytochrome P450 family 21 subfamily A member 1): enables, IEA; IBA

Identifier: GO:0004509
Synonyms: steroid 21-hydroxylase activity
Parent terms: is a steroid hydroxylase activity; is a oxidoreductase activity, acting on paired donors, with incorporation or reduction of molecular oxygen, reduced flavin or flavoprotein as one donor, and incorporation of one atom of oxygen
Child terms with annotated genes: 17-hydroxyprogesterone 21-hydroxylase activity (1); progesterone 21-hydroxylase activity (1)
